# MAZ

Organism: Homo sapiens
Source: miEAA, TransmiR Transcription factors precursor

microRNAs (889):
hsa-let-7e, hsa-let-7f-2, hsa-let-7g, hsa-let-7i, hsa-mir-101-1, hsa-mir-101-2, hsa-mir-10392, hsa-mir-10395, hsa-mir-10396a, hsa-mir-10397, hsa-mir-10398, hsa-mir-10399, hsa-mir-103a-1, hsa-mir-103a-2, hsa-mir-10400, hsa-mir-10522, hsa-mir-10523, hsa-mir-10525, hsa-mir-106b, hsa-mir-10a, hsa-mir-11399, hsa-mir-11401, hsa-mir-1180, hsa-mir-1181, hsa-mir-1183,
hsa-mir-1184-1, hsa-mir-1185-1, hsa-mir-1185-2, hsa-mir-1193, hsa-mir-1197, hsa-mir-1199, hsa-mir-1204, hsa-mir-1205, hsa-mir-1206, hsa-mir-1207, hsa-mir-1208, hsa-mir-12117, hsa-mir-12119, hsa-mir-12121, hsa-mir-12122, hsa-mir-12124, hsa-mir-12127, hsa-mir-12128, hsa-mir-12130, hsa-mir-12132, hsa-mir-12133, hsa-mir-12135, hsa-mir-12136, hsa-mir-1224, hsa-mir-1225,
hsa-mir-1226, hsa-mir-1227, hsa-mir-1228, hsa-mir-1229, hsa-mir-1231, hsa-mir-1233-1, hsa-mir-1234, hsa-mir-1236, hsa-mir-1237, hsa-mir-1238, hsa-mir-1244-1, hsa-mir-1248, hsa-mir-1249, hsa-mir-1250, hsa-mir-1253, hsa-mir-1255a, hsa-mir-1255b-2, hsa-mir-1256, hsa-mir-125a, hsa-mir-125b-2, hsa-mir-126, hsa-mir-1260b, hsa-mir-1262, hsa-mir-1267, hsa-mir-1268b,
hsa-mir-127, hsa-mir-1271, hsa-mir-1273c, hsa-mir-1276, hsa-mir-1277, hsa-mir-1278, hsa-mir-128-1, hsa-mir-1281, hsa-mir-1284, hsa-mir-1285-1, hsa-mir-1286, hsa-mir-1287, hsa-mir-1288, hsa-mir-1289-1, hsa-mir-129-2, hsa-mir-1291, hsa-mir-1292, hsa-mir-1293, hsa-mir-1294, hsa-mir-1296, hsa-mir-1301, hsa-mir-1302-10, hsa-mir-1302-11, hsa-mir-1302-2, hsa-mir-1302-3,
hsa-mir-1302-5, hsa-mir-1302-9, hsa-mir-1303, hsa-mir-1304, hsa-mir-1306, hsa-mir-1307, hsa-mir-130b, hsa-mir-132, hsa-mir-1322, hsa-mir-134, hsa-mir-1343, hsa-mir-136, hsa-mir-137, hsa-mir-138-1, hsa-mir-139, hsa-mir-142, hsa-mir-144, hsa-mir-145, hsa-mir-146b, hsa-mir-1470, hsa-mir-148a, hsa-mir-148b, hsa-mir-149, hsa-mir-153-1, hsa-mir-1537,
hsa-mir-1538, hsa-mir-154, hsa-mir-155, hsa-mir-15a, hsa-mir-15b, hsa-mir-16-1, hsa-mir-16-2, hsa-mir-17, hsa-mir-181a-2, hsa-mir-181b-2, hsa-mir-181c, hsa-mir-181d, hsa-mir-1825, hsa-mir-185, hsa-mir-186, hsa-mir-18a, hsa-mir-1908, hsa-mir-1909, hsa-mir-191, hsa-mir-1913, hsa-mir-1914, hsa-mir-1915, hsa-mir-192, hsa-mir-193a, hsa-mir-194-2,
hsa-mir-195, hsa-mir-196a-1, hsa-mir-196a-2, hsa-mir-1976, hsa-mir-198, hsa-mir-199a-1, hsa-mir-199b, hsa-mir-19a, hsa-mir-19b-1, hsa-mir-20a, hsa-mir-21, hsa-mir-210, hsa-mir-2110, hsa-mir-212, hsa-mir-218-1, hsa-mir-218-2, hsa-mir-219a-1, hsa-mir-224, hsa-mir-2276, hsa-mir-2277, hsa-mir-2278, hsa-mir-2355, hsa-mir-23a, hsa-mir-24-2, hsa-mir-2467,
hsa-mir-25, hsa-mir-2682, hsa-mir-26a-1, hsa-mir-26a-2, hsa-mir-26b, hsa-mir-27a, hsa-mir-28, hsa-mir-2861, hsa-mir-2909, hsa-mir-299, hsa-mir-300, hsa-mir-301a, hsa-mir-301b, hsa-mir-3064, hsa-mir-30b, hsa-mir-30c-1, hsa-mir-30d, hsa-mir-30e, hsa-mir-3115, hsa-mir-3116-1, hsa-mir-3121, hsa-mir-3122, hsa-mir-3124, hsa-mir-3125, hsa-mir-3126,
hsa-mir-3128, hsa-mir-3133, hsa-mir-3134, hsa-mir-3135a, hsa-mir-3137, hsa-mir-3138, hsa-mir-3139, hsa-mir-3140, hsa-mir-3143, hsa-mir-3146, hsa-mir-3148, hsa-mir-3150a, hsa-mir-3154, hsa-mir-3155a, hsa-mir-3157, hsa-mir-3158-1, hsa-mir-3158-2, hsa-mir-3160-1, hsa-mir-3161, hsa-mir-3162, hsa-mir-3163, hsa-mir-3164, hsa-mir-3167, hsa-mir-3170, hsa-mir-3173,
hsa-mir-3174, hsa-mir-3175, hsa-mir-3176, hsa-mir-3177, hsa-mir-3178, hsa-mir-3180-1, hsa-mir-3180-2, hsa-mir-3180-3, hsa-mir-3180-4, hsa-mir-3180-5, hsa-mir-3181, hsa-mir-3183, hsa-mir-3188, hsa-mir-3189, hsa-mir-3191, hsa-mir-3193, hsa-mir-3194, hsa-mir-3197, hsa-mir-3198-2, hsa-mir-3199-2, hsa-mir-32, hsa-mir-3202-1, hsa-mir-320a, hsa-mir-320b-1, hsa-mir-320b-2,
hsa-mir-320e, hsa-mir-323a, hsa-mir-323b, hsa-mir-324, hsa-mir-326, hsa-mir-329-1, hsa-mir-329-2, hsa-mir-330, hsa-mir-337, hsa-mir-338, hsa-mir-339, hsa-mir-33a, hsa-mir-33b, hsa-mir-340, hsa-mir-342, hsa-mir-345, hsa-mir-346, hsa-mir-3529, hsa-mir-3605, hsa-mir-3609, hsa-mir-3610, hsa-mir-3611, hsa-mir-3613, hsa-mir-3614, hsa-mir-3615,
hsa-mir-3618, hsa-mir-3619, hsa-mir-3620, hsa-mir-3646, hsa-mir-3648-2, hsa-mir-3649, hsa-mir-3650, hsa-mir-3652, hsa-mir-3654, hsa-mir-3659, hsa-mir-3661, hsa-mir-3662, hsa-mir-3663, hsa-mir-3665, hsa-mir-3666, hsa-mir-3671, hsa-mir-3677, hsa-mir-3678, hsa-mir-3680-1, hsa-mir-3680-2, hsa-mir-3684, hsa-mir-3688-2, hsa-mir-369, hsa-mir-3691, hsa-mir-3692,
hsa-mir-370, hsa-mir-375, hsa-mir-376a-1, hsa-mir-376a-2, hsa-mir-376b, hsa-mir-376c, hsa-mir-377, hsa-mir-378a, hsa-mir-378d-2, hsa-mir-378e, hsa-mir-378i, hsa-mir-379, hsa-mir-380, hsa-mir-381, hsa-mir-382, hsa-mir-3907, hsa-mir-3908, hsa-mir-3909, hsa-mir-3912, hsa-mir-3916, hsa-mir-3917, hsa-mir-3922, hsa-mir-3925, hsa-mir-3926-1, hsa-mir-3928,
hsa-mir-3935, hsa-mir-3938, hsa-mir-3939, hsa-mir-3940, hsa-mir-3942, hsa-mir-3944, hsa-mir-3960, hsa-mir-3973, hsa-mir-3978, hsa-mir-409, hsa-mir-410, hsa-mir-411, hsa-mir-412, hsa-mir-424, hsa-mir-425, hsa-mir-4256, hsa-mir-4257, hsa-mir-4258, hsa-mir-4263, hsa-mir-4266, hsa-mir-4267, hsa-mir-4274, hsa-mir-4285, hsa-mir-4292, hsa-mir-4295,
hsa-mir-4296, hsa-mir-4298, hsa-mir-4306, hsa-mir-431, hsa-mir-4315-1, hsa-mir-4315-2, hsa-mir-4317, hsa-mir-432, hsa-mir-4320, hsa-mir-4323, hsa-mir-4326, hsa-mir-433, hsa-mir-4422, hsa-mir-4425, hsa-mir-4434, hsa-mir-4438, hsa-mir-4440, hsa-mir-4441, hsa-mir-4442, hsa-mir-4444-1, hsa-mir-4448, hsa-mir-4449, hsa-mir-4452, hsa-mir-4453, hsa-mir-4467,
hsa-mir-4470, hsa-mir-4473, hsa-mir-4474, hsa-mir-4477b, hsa-mir-4479, hsa-mir-4480, hsa-mir-4485, hsa-mir-4489, hsa-mir-4492, hsa-mir-4496, hsa-mir-4498, hsa-mir-449a, hsa-mir-449b, hsa-mir-449c, hsa-mir-4504, hsa-mir-4506, hsa-mir-4508, hsa-mir-450a-1, hsa-mir-450a-2, hsa-mir-450b, hsa-mir-4511, hsa-mir-4512, hsa-mir-4513, hsa-mir-4514, hsa-mir-4515,
hsa-mir-4516, hsa-mir-4517, hsa-mir-4519, hsa-mir-451a, hsa-mir-452, hsa-mir-4520-2, hsa-mir-4522, hsa-mir-4523, hsa-mir-4524a, hsa-mir-4525, hsa-mir-4530, hsa-mir-4531, hsa-mir-454, hsa-mir-455, hsa-mir-4632, hsa-mir-4633, hsa-mir-4636, hsa-mir-4637, hsa-mir-4638, hsa-mir-4639, hsa-mir-4640, hsa-mir-4641, hsa-mir-4642, hsa-mir-4644, hsa-mir-4646,
hsa-mir-4647, hsa-mir-4649, hsa-mir-4651, hsa-mir-4653, hsa-mir-4655, hsa-mir-4656, hsa-mir-4657, hsa-mir-4658, hsa-mir-4659a, hsa-mir-4660, hsa-mir-4663, hsa-mir-4664, hsa-mir-4665, hsa-mir-4667, hsa-mir-4668, hsa-mir-4669, hsa-mir-4672, hsa-mir-4673, hsa-mir-4674, hsa-mir-4677, hsa-mir-4680, hsa-mir-4681, hsa-mir-4685, hsa-mir-4687, hsa-mir-4688,
hsa-mir-4690, hsa-mir-4691, hsa-mir-4695, hsa-mir-4696, hsa-mir-4701, hsa-mir-4703, hsa-mir-4706, hsa-mir-4707, hsa-mir-4709, hsa-mir-4710, hsa-mir-4714, hsa-mir-4715, hsa-mir-4716, hsa-mir-4720, hsa-mir-4721, hsa-mir-4722, hsa-mir-4723, hsa-mir-4726, hsa-mir-4727, hsa-mir-4728, hsa-mir-4729, hsa-mir-4730, hsa-mir-4731, hsa-mir-4732, hsa-mir-4733,
hsa-mir-4734, hsa-mir-4736, hsa-mir-4738, hsa-mir-4741, hsa-mir-4742, hsa-mir-4743, hsa-mir-4745, hsa-mir-4747, hsa-mir-4748, hsa-mir-4749, hsa-mir-4750, hsa-mir-4751, hsa-mir-4753, hsa-mir-4755, hsa-mir-4756, hsa-mir-4757, hsa-mir-4761, hsa-mir-4762, hsa-mir-4764, hsa-mir-4765, hsa-mir-4766, hsa-mir-4767, hsa-mir-4768, hsa-mir-4769, hsa-mir-4771-2,
hsa-mir-4779, hsa-mir-4781, hsa-mir-4782, hsa-mir-4784, hsa-mir-4785, hsa-mir-4786, hsa-mir-4787, hsa-mir-4793, hsa-mir-4796, hsa-mir-4797, hsa-mir-4798, hsa-mir-4799, hsa-mir-4800, hsa-mir-4802, hsa-mir-4803, hsa-mir-4804, hsa-mir-484, hsa-mir-485, hsa-mir-486-1, hsa-mir-487a, hsa-mir-487b, hsa-mir-490, hsa-mir-491, hsa-mir-493, hsa-mir-494,
hsa-mir-495, hsa-mir-496, hsa-mir-497, hsa-mir-4999, hsa-mir-499a, hsa-mir-5000, hsa-mir-5001, hsa-mir-5003, hsa-mir-5009, hsa-mir-5010, hsa-mir-503, hsa-mir-5047, hsa-mir-505, hsa-mir-5087, hsa-mir-5088, hsa-mir-5089, hsa-mir-5090, hsa-mir-5091, hsa-mir-5094, hsa-mir-5187, hsa-mir-5188, hsa-mir-5189, hsa-mir-5191, hsa-mir-5196, hsa-mir-521-1,
hsa-mir-522, hsa-mir-539, hsa-mir-541, hsa-mir-542, hsa-mir-543, hsa-mir-544a, hsa-mir-548a-3, hsa-mir-548aa-2, hsa-mir-548ac, hsa-mir-548al, hsa-mir-548aq, hsa-mir-548ar, hsa-mir-548as, hsa-mir-548at, hsa-mir-548au, hsa-mir-548aw, hsa-mir-548ax, hsa-mir-548ay, hsa-mir-548c, hsa-mir-548d-1, hsa-mir-548e, hsa-mir-548h-2, hsa-mir-548h-3, hsa-mir-548k, hsa-mir-548n,
hsa-mir-548s, hsa-mir-548t, hsa-mir-548u, hsa-mir-548v, hsa-mir-550a-1, hsa-mir-550a-2, hsa-mir-550a-3, hsa-mir-551b, hsa-mir-553, hsa-mir-555, hsa-mir-5571, hsa-mir-5572, hsa-mir-5579, hsa-mir-558, hsa-mir-5581, hsa-mir-5582, hsa-mir-5585, hsa-mir-5587, hsa-mir-564, hsa-mir-568, hsa-mir-5684, hsa-mir-5687, hsa-mir-569, hsa-mir-5690, hsa-mir-5692c-2,
hsa-mir-5695, hsa-mir-5697, hsa-mir-5698, hsa-mir-5704, hsa-mir-5706, hsa-mir-571, hsa-mir-574, hsa-mir-576, hsa-mir-5787, hsa-mir-579, hsa-mir-580, hsa-mir-581, hsa-mir-583, hsa-mir-584, hsa-mir-585, hsa-mir-586, hsa-mir-588, hsa-mir-589, hsa-mir-590, hsa-mir-591, hsa-mir-593, hsa-mir-597, hsa-mir-598, hsa-mir-601, hsa-mir-604,
hsa-mir-607, hsa-mir-6070, hsa-mir-6075, hsa-mir-6077, hsa-mir-6079, hsa-mir-6080, hsa-mir-6084, hsa-mir-6089-1, hsa-mir-6089-2, hsa-mir-609, hsa-mir-6090, hsa-mir-612, hsa-mir-6124, hsa-mir-6125, hsa-mir-613, hsa-mir-614, hsa-mir-616, hsa-mir-620, hsa-mir-623, hsa-mir-624, hsa-mir-626, hsa-mir-628, hsa-mir-630, hsa-mir-634, hsa-mir-635,
hsa-mir-636, hsa-mir-637, hsa-mir-638, hsa-mir-639, hsa-mir-640, hsa-mir-641, hsa-mir-647, hsa-mir-648, hsa-mir-649, hsa-mir-6501, hsa-mir-6504, hsa-mir-6505, hsa-mir-6506, hsa-mir-6508, hsa-mir-6509, hsa-mir-6511a-1, hsa-mir-6511b-1, hsa-mir-6511b-2, hsa-mir-6512, hsa-mir-6513, hsa-mir-6514, hsa-mir-6515, hsa-mir-6516, hsa-mir-652, hsa-mir-6529,
hsa-mir-654, hsa-mir-655, hsa-mir-656, hsa-mir-657, hsa-mir-658, hsa-mir-659, hsa-mir-661, hsa-mir-663a, hsa-mir-664a, hsa-mir-665, hsa-mir-668, hsa-mir-671, hsa-mir-6716, hsa-mir-6717, hsa-mir-6719, hsa-mir-6721, hsa-mir-6726, hsa-mir-6728, hsa-mir-6730, hsa-mir-6731, hsa-mir-6732, hsa-mir-6733, hsa-mir-6734, hsa-mir-6735, hsa-mir-6736,
hsa-mir-6738, hsa-mir-6739, hsa-mir-6740, hsa-mir-6741, hsa-mir-6742, hsa-mir-6743, hsa-mir-6747, hsa-mir-6748, hsa-mir-6749, hsa-mir-6750, hsa-mir-6751, hsa-mir-6752, hsa-mir-6753, hsa-mir-6755, hsa-mir-6757, hsa-mir-6758, hsa-mir-6759, hsa-mir-6761, hsa-mir-6762, hsa-mir-6766, hsa-mir-6767, hsa-mir-6768, hsa-mir-6769a, hsa-mir-6769b, hsa-mir-6770-1,
hsa-mir-6770-3, hsa-mir-6772, hsa-mir-6773, hsa-mir-6775, hsa-mir-6776, hsa-mir-6777, hsa-mir-6779, hsa-mir-6780a, hsa-mir-6780b, hsa-mir-6781, hsa-mir-6782, hsa-mir-6784, hsa-mir-6785, hsa-mir-6786, hsa-mir-6787, hsa-mir-6788, hsa-mir-6789, hsa-mir-6791, hsa-mir-6793, hsa-mir-6794, hsa-mir-6796, hsa-mir-6797, hsa-mir-6798, hsa-mir-6799, hsa-mir-6800,
hsa-mir-6801, hsa-mir-6802, hsa-mir-6803, hsa-mir-6804, hsa-mir-6806, hsa-mir-6807, hsa-mir-6808, hsa-mir-6809, hsa-mir-6810, hsa-mir-6813, hsa-mir-6815, hsa-mir-6816, hsa-mir-6818, hsa-mir-6819, hsa-mir-6821, hsa-mir-6822, hsa-mir-6823, hsa-mir-6824, hsa-mir-6826, hsa-mir-6827, hsa-mir-6829, hsa-mir-6831, hsa-mir-6832, hsa-mir-6833, hsa-mir-6835,
hsa-mir-6836, hsa-mir-6837, hsa-mir-6838, hsa-mir-6840, hsa-mir-6842, hsa-mir-6843, hsa-mir-6844, hsa-mir-6845, hsa-mir-6846, hsa-mir-6847, hsa-mir-6848, hsa-mir-6849, hsa-mir-6852, hsa-mir-6853, hsa-mir-6855, hsa-mir-6856, hsa-mir-6857, hsa-mir-6859-1, hsa-mir-6859-3, hsa-mir-6860, hsa-mir-6861, hsa-mir-6862-1, hsa-mir-6862-2, hsa-mir-6864, hsa-mir-6865,
hsa-mir-6866, hsa-mir-6868, hsa-mir-6869, hsa-mir-6870, hsa-mir-6871, hsa-mir-6872, hsa-mir-6874, hsa-mir-6875, hsa-mir-6876, hsa-mir-6877, hsa-mir-6878, hsa-mir-6879, hsa-mir-6880, hsa-mir-6882, hsa-mir-6883, hsa-mir-6887, hsa-mir-6888, hsa-mir-6889, hsa-mir-6892, hsa-mir-6893, hsa-mir-6894, hsa-mir-6895, hsa-mir-7-1, hsa-mir-7-3, hsa-mir-708,
hsa-mir-7109, hsa-mir-711, hsa-mir-7110, hsa-mir-7111, hsa-mir-7113, hsa-mir-7114, hsa-mir-7150, hsa-mir-7155, hsa-mir-7161, hsa-mir-744, hsa-mir-758, hsa-mir-759, hsa-mir-760, hsa-mir-761, hsa-mir-762, hsa-mir-765, hsa-mir-766, hsa-mir-770, hsa-mir-7703, hsa-mir-7705, hsa-mir-7706, hsa-mir-7845, hsa-mir-7846, hsa-mir-7847, hsa-mir-7851,
hsa-mir-7854, hsa-mir-7855, hsa-mir-7856, hsa-mir-7974, hsa-mir-8055, hsa-mir-8063, hsa-mir-8064, hsa-mir-8066, hsa-mir-8072, hsa-mir-8073, hsa-mir-8075, hsa-mir-8077, hsa-mir-8078, hsa-mir-8085, hsa-mir-8086, hsa-mir-8089, hsa-mir-873, hsa-mir-876, hsa-mir-877, hsa-mir-889, hsa-mir-9-1, hsa-mir-9-2, hsa-mir-9-3, hsa-mir-921, hsa-mir-922,
hsa-mir-92a-1, hsa-mir-92b, hsa-mir-93, hsa-mir-933, hsa-mir-937, hsa-mir-938, hsa-mir-939, hsa-mir-940, hsa-mir-942, hsa-mir-95, hsa-mir-98, hsa-mir-9898, hsa-mir-9986, hsa-mir-99b
